Disease: endocrine system disease
Species: Homo sapiens
Database: Rat Genome Database disease ontology annotations
Description: A disease of anatomical entity that is located in endocrine glands which secretes a type of hormone directly into the bloodstream to regulate the body.
Identifier: DOID:28
Synonyms: diseases of endocrine system; DISORDER OF ENDOCRINE SYSTEM; endocrine disease; endocrine diseases; endocrine system diseases
Parent terms: is a disease of anatomical entity
Child terms with annotated genes: autoimmune disease of endocrine system (333); endocrine-cerebro-osteodysplasia syndrome (20); proprotein convertase 1/3 deficiency (1); alopecia, neurologic defects, and endocrinopathy syndrome (1); parathyroid gland disease (78); gonadal disease (12303); pancreas disease (2904); liver disease (6754); thyroid gland disease (8803); pituitary gland disease (181); thymus gland disease (4249); Estrogen Resistance (3); SHORT STATURE, MICROCEPHALY, AND ENDOCRINE DYSFUNCTION (1); Polyendocrine-Polyneuropathy Syndrome (1); Infantile-Onset Multisystem Neurologic, Endocrine, and Pancreatic Disease (2); Dwarfism (858); Endocrine Gland Neoplasms (14692); Endocrine Bone Diseases (97); Glucocorticoid Receptor Deficiency (1); diabetes mellitus (1434); adrenal gland disease (667)
Further genes annotated only to more specific terms: 15454
Evidence codes: EXP inferred from experiment; ISS sequence or structural similarity

Genes annotated directly (8):
- CPE (carboxypeptidase E): EXP from CTD PMID:15358678
- NFE2L2 (NFE2 like bZIP transcription factor 2): EXP from CTD PMID:38043716
- GNAS (GNAS complex locus): EXP from CTD PMID:1594625
- SIRT1 (sirtuin 1): EXP from CTD PMID:38043716
- PCSK1 (proprotein convertase subtilisin/kexin type 1): ISS from MouseDO
- MTOR (mechanistic target of rapamycin kinase): EXP from CTD PMID:29384525
- B4GALT1 (beta-1,4-galactosyltransferase 1): ISS from MouseDO
- RELA (RELA proto-oncogene, NF-kB subunit): EXP from CTD PMID:38043716
